purine deoxyribonucleoside catabolic process
Escherichia coli K-12, Gene Ontology annotations

The chemical reactions and pathways resulting in the breakdown of any one of a family of organic molecules consisting of a purine base covalently bonded to a sugar deoxyribose (a deoxyribonucleoside).

Identifier: GO:0046124
Synonyms: purine deoxyribonucleoside breakdown; purine deoxyribonucleoside catabolism; purine deoxyribonucleoside degradation
Parent terms: is a purine nucleoside catabolic process; is a purine deoxyribonucleoside metabolic process
Child terms with annotated genes: deoxyinosine catabolic process (1); deoxyguanosine catabolic process (1)
Aspect: biological process
Evidence codes: IEA electronic annotation

Genes annotated directly (1):
- mtn (5'-methylthioadenosine/S-adenosylhomocysteine nucleosidase): involved in, IEA

Further genes annotated to more specific terms (1):
xapA
